Organism: Mus musculus
Source: Enrichr library CellMarker 2024
Set type: marker genes of a cell type
Resource: http://bio-bigdata.hrbmu.edu.cn/CellMarker/

Genes (63):
- Mgst1 (microsomal glutathione S-transferase 1)
- Muc5b (mucin 5, subtype B, tracheobronchial)
- Iqgap2 (IQ motif containing GTPase activating protein 2)
- Cfb (complement factor B)
- Plin2 (perilipin 2)
- Dmbt1 (deleted in malignant brain tumors 1)
- Fcgbp (Fc fragment of IgG binding protein)
- Cyp4b1 (cytochrome P450, family 4, subfamily b, polypeptide 1)
- Gsta3 (glutathione S-transferase, alpha 3)
- St8sia6 (ST8 alpha-N-acetyl-neuraminide alpha-2,8-sialyltransferase 6)
- Il5 (interleukin 5)
- Serp1 (stress-associated endoplasmic reticulum protein 1)
- Cd36 (CD36 molecule)
- Ano1 (anoctamin 1, calcium activated chloride channel)
- Hp (haptoglobin)
- Ly6k (lymphocyte antigen 6 family member K)
- Atp13a5 (ATPase type 13A5)
- Cldn22 (claudin 22)
- Tyro3 (TYRO3 protein tyrosine kinase 3)
- Por (cytochrome p450 oxidoreductase)
- Pon1 (paraoxonase 1)
- Tent5c (terminal nucleotidyltransferase 5C)
- Slc1a1 (solute carrier family 1 (neuronal/epithelial high affinity glutamate transporter, system Xag), member 1)
- Scgb1a1 (secretoglobin, family 1A, member 1)
- Lypd2 (Ly6/Plaur domain containing 2)
- Idh1 (isocitrate dehydrogenase 1 (NADP+), soluble)
- Isg20 (interferon-stimulated protein)
- Slc7a2 (solute carrier family 7 (cationic amino acid transporter, y+ system), member 2)
- Slc38a8 (solute carrier family 38, member 8)
- Qsox1 (quiescin Q6 sulfhydryl oxidase 1)
- Pgrmc1 (progesterone receptor membrane component 1)
- Sytl2 (synaptotagmin-like 2)
- P2rx4 (purinergic receptor P2X, ligand-gated ion channel 4)
- Tst (thiosulfate sulfurtransferase, mitochondrial)
- Cp (ceruloplasmin)
- Cckar (cholecystokinin A receptor)
- Depp1 (DEPP1 autophagy regulator)
- Chad (chondroadherin)
- Msln (mesothelin)
- Clca1 (chloride channel accessory 1)
- Stxbp6 (syntaxin binding protein 6 (amisyn))
- Slc15a2 (solute carrier family 15 (H+/peptide transporter), member 2)
- Slc4a4 (solute carrier family 4 (anion exchanger), member 4)
- Creb3l1 (cAMP responsive element binding protein 3-like 1)
- Elapor1 (endosome-lysosome associated apoptosis and autophagy regulator 1)
- Fut9 (fucosyltransferase 9)
- Bpifb1 (BPI fold containing family B, member 1)
- Sel1l (sel-1 suppressor of lin-12-like (C. elegans))
- Tnfaip2 (tumor necrosis factor, alpha-induced protein 2)
- Bpifa1 (BPI fold containing family A, member 1)
- Pigr (polymeric immunoglobulin receptor)
- Kcne3 (potassium voltage-gated channel, Isk-related subfamily, gene 3)
- Slc1a5 (solute carrier family 1 (neutral amino acid transporter), member 5)
- Scgb3a2 (secretoglobin, family 3A, member 2)
- Reg3g (regenerating islet-derived 3 gamma)
- Steap4 (STEAP family member 4)
- Ascc2 (activating signal cointegrator 1 complex subunit 2)
- Fgfbp1 (fibroblast growth factor binding protein 1)
- Sftpa1 (surfactant associated protein A1)
- Notch2 (notch 2)
- Slco4c1 (solute carrier organic anion transporter family, member 4C1)
- C3 (complement component 3)
- Ppp1r1b (protein phosphatase 1, regulatory inhibitor subunit 1B)

Set: Secretory Cell Trachea Mouse
